Organism: Homo sapiens
Source: Enrichr library Orphanet Augmented 2021
Set type: genes associated with a disease
Resource: http://www.orphadata.org/

Genes (101):
AAAS, AARS1, ABCF2, AEN, ASNS, BYSL, C19orf48P, CCDC137, CCDC86, CCT3, CCT7, CCT8, CHAC1, CPSF4, CSTF2, CTU2, DDX56, DHX30, DPH2, EDC3, EFTUD2, EIF3B, EIF3I, EIF5A, ELAC2,
FANCG, FARSA, FASTKD4, FTSJ3, GARS1, GART, GCN1, HYOU1, IARS1, ILF2, ILF3, IMPDH2, IPO4, LMNB2, LONP1, MARS1, MCM7, METTL13, MSTO1, MYBBP1A, NOC2L, NOL6, NONO, NOP2, NOP56,
NPM3, NSUN2, NUP188, PA2G4, PDCD11, PES1, PFAS, PMPCA, PPM1G, PPRC1, PRMT5, PRPF4, PSMD3, PSME3, RAN, RANGAP1, RCC1, RECQL4, RRP9, SAE1, SARS1, SF3A3, SF3B2, SF3B3, SHMT2,
SLC5A6, SMPD4, SNRPA, SNRPB, SSRP1, STIP1, TARBP2, TARS1, TEDC2, TIMELESS, TIMM44, TRAIP, TRIB3, TSR1, TUBB, TWNK, UBE2S, VARS1, WDR4, WDR46, WDR5, WRAP53, XPO5, XPOT, XRCC6,
YARS1

Gene list: Autosomal dominant Charcot-Marie-Tooth disease type 2U ORPHA:397735
